# central element

Organism: Danio rerio
Source: Gene Ontology annotations
Aspect: cellular component
Evidence codes: IBA biological aspect of ancestor

A structural unit of the synaptonemal complex found between the lateral elements.

Genes annotated directly (1):
- sycp1 (synaptonemal complex protein 1): is active in, IBA

Identifier: GO:0000801
Parent terms: is a cellular anatomical structure; part of synaptonemal complex
